GO term: negative regulation of mitophagy
Species: Macaca mulatta
Database: Gene Ontology annotations
Description: Any process that stops, prevents or reduces the frequency, rate or extent of mitophagy.
Identifier: GO:1901525
Synonyms: down regulation of macromitophagy; down-regulation of macromitophagy; downregulation of macromitophagy; negative regulation of macromitophagy
Parent terms: is a negative regulation of macroautophagy; is a regulation of mitophagy; is a negative regulation of autophagy of mitochondrion
Regulates: negatively regulates mitophagy
Child terms with annotated genes: negative regulation of type 2 mitophagy (2)
Aspect: biological process
Evidence codes: IEA electronic annotation

Genes annotated directly: involved in, IEA (5):
USP30 FBXL4 TSPO PINK1 PPTC7

Further genes annotated to more specific terms (2):
- HTRA2 (HtrA serine peptidase 2)
- VPS13C (vacuolar protein sorting 13 homolog C)
